Organism: Homo sapiens
Source: PTMsigDB
Category: NetPath pathway sites

Proteins with sites that go up (5):
- FOXO1 (forkhead box O1): T24 up
- STAT5A (signal transducer and activator of transcription 5A): Y694 up
- BAD (BCL2 associated agonist of cell death): S118 up; S75 up; S99 up
- AKT1 (AKT serine/threonine kinase 1): S473 up
- FOXO3 (forkhead box O3): T32 up

Signature: IL7 PATHWAY
